Organism: Homo sapiens
Source: ChEA3 tissue library, lung
Content: genes co-expressed with the factor in samples of this tissue

Co-expressed genes (300):
ZFR2, ZNF3, MICA, XYLT2, FKRP, TTI2, TSPAN10, SIAE, S1PR3, AC098614.2, MAPK12, BLTP3A, C5orf63, RTCA, WDR31, CCL16, ZNF638, DDX19A, YEATS2, PTCH2, GTF2IRD2, SHF, ZNF781, DBP, TMEM120B,
H3C12, KCNMB4, OSBPL10, ANKRD62, H4C1, ARGFXP1, H2BC3, MARCKSL1P2, CTC1, BRIX1, H4C11, H4C9, H4C2, OPRK1, CDC5L, H2AC12, DACT3, MAPK9, ADPRHL1, ATP5PD, AKIP1, ANKRD30B, AC004386.4, H2AC7, ST8SIA1,
RPL7L1, SCLY, PLEKHJ1, PLCD4, H4C13, VPS50, CHAF1B, ZSCAN5A, E2F3P2, PPIAL4G, PGPEP1, NOVA1, SKP2, NPHP1, EPHA3, IL1RAPL1, ZNF284, ZNF277, H2AC15, PRMT7, H3C15, H3C14, RP1-62D2.4, ZNF835, ISCA1,
GCM1, PCDHGB8P, H3C13, CELF5, OR51E2, ARGFX, DPP9, POLR3A, ADRB1, MATCAP2, TEDDM1, ADAMTS18, TMEM107, H3P4, FANCD2, FAM110D, GPR137C, POM121L9P, ALG14, ZNF623, HINT3, DDX25, GRIA4, TBR1, MIR9-1HG,
TUBD1, CPEB1, MAPKBP1, PAX6, GNPTAB, NDUFB1, H2AC4, H2BC11, DEF8, FOXB1, ICA1L, KIAA0586, RP11-350G24.2, RND2, MSX1, RP11-333E13.4, SLC28A2, LASP1NB, SEC22A, MEIOC, DNAL1, AMT, SPAG7, RIMBP3B, OAZ3,
BAG4, ZNF500, H4C5, DCAKD, MIGA1, SLC5A5, ZNF66, H2BC10, SLITRK2, H4C6, RIPPLY3, SRGAP2B, RP11-628J14.1, U91328.2, NUGGC, AQR, NPAP1P3, H3C3, MOBP, H2BC17, TAF1D, FKBP9P1, DDB1, SLC24A4, GSTO2,
LILRA5, EFCAB12, UBE3D, SERAC1, LGR6, BCL10, DAND5, SLC25A48, TCF7L1, HLCS, HES7, SGO1, AC008686.1, NDUFS7, RP11-229P13.2, DAGLB, H4C14, ARIH1, SLC1A6, INTS10, CPT2, RPLP0P2, BOLA2P2, SUMO2P17, CTD-2369P2.10,
RP11-91A18.1, NKAP, TMPRSS11B, CRB1, ZNF286B, KB-1980E6.2, CCDC24, VTI1A, ADGRD2, ATP8A2, RPS3AP46, PSPN, BRAT1, H2AC16, NGRN, MMS22L, MAGED4, UAP1L1, CTD-2062F14.2, KIN, ZNF285, ARK2C, AICDA, GTF3C5, ANKS4B,
TLCD2, LRP12, NDRG3, FGF4, AC111200.2, RP1-296G17.3, ABC7-42418200C9.1, CDKL1, NOX5, ZNF556, RP11-570L14.1, TCEANC2, SYCP3, ZNF688, H2AC8, BPNT1, AFMID, AC002429.5, DSTNP1, H4C8, RIN1, CNGB1, GAN, FBXO48, PROSER3,
STRN3, RPS6P21, DPF1, TRMT9B, FAM76A, KIF3B, SYT12, PFAS, IFNL3P1, SPIB, MRPS17P1, ZFP64, CELF4, AC007040.11, EXOSC6, RP11-156J23.1, NIFKP4, H4C4, NT5DC3, RHNO1, RPS2P45, EHMT1, ZNF492, SFI1, H4C16,
RASA4B, PCBD2, SACK1A, HAUS2, RP11-329N22.2, STAR, ZSWIM1, ZNF382, SLC15A1, RP11-252A24.2, HS3ST3B1, TMEM130, AC083899.1, PCDHGB6, RP11-560O20.1, DPF2, LIMS4, DNAJB5P1, CCNDBP1, FUT2, RP11-629P16.1, PRKAG1, NTNG2, OR8B5P, ELOA3BP,
FIS1, FASTKD4, LGI1, MKRN9P, TCEANC, WDFY2, H2BC5, H4C15, AP1M1, CDH4, C20orf144, H2BC26, SFXN5, C3orf70, HEMK1, TMEM41A, PPIL6, PEX26, ZC3H4, ARHGAP11B, BLCAP, GGA1, CDH13, OR4F28P, TRIM64EP

Transcription factor: SATB2 (SATB homeobox 2)
